Organism: Homo sapiens
Source: Harmonizome dataset PFOCR Pathway Figure Associations 2023
Set type: pathway

Genes (15):
UBE2N BMP4 LCK BMP2 TRAF6 TGFA LTA RELB ZAP70 EGF UBE2V1 TIRAP NGF RELA PLCG2

Gene list: PMC2991480__F5
FC-66 expression of the Ingenuity NFKB Signaling canonical pathway (Pathway Figure Optical Character Recognition, )
Study: PMC2991480
Link: https://pfocr.wikipathways.org/figures/PMC2991480__F5.html
